# regulation of MHC class I biosynthetic process

Organism: Rattus norvegicus
Source: Gene Ontology annotations
Aspect: biological process
Evidence codes: ISO sequence orthology

Any process that modulates the frequency, rate or extent of the chemical reactions and pathways resulting in the formation of MHC class I.

Genes annotated directly (1):
- Pml (PML nuclear body scaffold): acts upstream of or within, ISO

Further genes annotated to more specific terms (6):
Il33 Taf7 Ifnl1 Nlrp12 Ciita Nlrc5

Identifier: GO:0045343
Synonyms: regulation of major histocompatibility complex class I biosynthesis; regulation of major histocompatibility complex class I biosynthetic process; regulation of MHC class I anabolism; regulation of MHC class I biosynthesis; regulation of MHC class I formation; regulation of MHC class I synthesis
Parent terms: is a regulation of macromolecule biosynthetic process
Regulates: regulates MHC class I biosynthetic process
Child terms with annotated genes: negative regulation of MHC class I biosynthetic process (1); positive regulation of MHC class I biosynthetic process (5)
